HOXA1
Homo sapiens, Harmonizome dataset MotifMap Predicted Transcription Factor Targets

homeobox A1. In vertebrates, the genes encoding the class of transcription factors called homeobox genes are found in clusters named A, B, C, and D on four separate chromosomes. Expression of these proteins is spatially and temporally regulated during embryonic development. This gene is part of the A cluster on chromosome 7 and encodes a DNA-binding transcription factor which may regulate gene expression, morphogenesis, and differentiation. The encoded protein may be involved in the placement of hindbrain segments in the proper location along the anterior-posterior axis during development. Two transcript variants encoding two different isoforms have been found for this gene, with only one of the isoforms containing the homeodomain region. [provided by RefSeq, Jul 2008] (NCBI Entrez Gene Database, 3198)

Set type: transcription factor
Association: target gene-transcription factor associations predicted using known transcription factor binding site motifs
Measurement: association by computational motif search

Genes (5):
- C5orf63 (chromosome 5 open reading frame 63)
- MIR1305 (microRNA 1305)
- NNMT (nicotinamide N-methyltransferase)
- PRKCA (protein kinase C alpha)
- TCF4 (transcription factor 4)
